# Proplastid

Organism: Homo sapiens
Source: Harmonizome dataset COMPARTMENTS Text-mining Protein Localization Evidence Scores 2025
Set type: cellular component
Association: protein-cellular component associations from automated text-mining of biomedical literature
Measurement: association by text-mining

The precursor of other plastids. (Gene Ontology, GO_0009537)

Genes (314):
PRH1, PRH2, DET1, YME1L1, CLPP, GGPS1, MTERF1, GLIS3, NUS1, PIF1, TRPT1, GUK1, BFSP2, CRY1, UNC5CL, LOC102724560, MYB, BCKDHA, TKTL2, HSPA4, GUSB, TALDO1, PCDHB16, TKTL1, TKT,
HSPD1, SAMM50, PRPS2, DDB1, KAT6B, HSPA6, GATA5, PCDHGA5, HBS1L, CRY2, ASNS, MSRB2, SFRP4, PRPS1L1, UGP2, HSP90AB1, PCDHB11, AP1G2, ZNF346, TXN2, HSP90AA1, INO80B, PRPF19, NOA1, SPCS1,
SUMO4, MRPL32, TIMM17A, IDH3G, TBX22, SP100, MTERF3, CLPS, ADCY10, IDH3B, MRRF, ZNF644, RPS2, PPP1R8, MTERF2, BBX, HKDC1, GLRX, HOOK3, GLUL, GOLPH3, MARS1, TAX1BP3, UROD, WLS,
SHMT1, UBL4A, SNRK, PRNP, SLIRP, MSRB1, H6PD, COASY, ENO4, AZIN2, STUB1, CHMP1A, SLC25A1, FBF1, ENTPD4, MSRA, OVCA2, BBOX1, MRPL14, PPOX, VCP, IDH3A, TRPC4AP, PAPSS1, CUL4B,
TPI1, SRP54, TAC4, HMBS, MALSU1, SHOC2, AGPS, PAPSS2, BRMS1L, ABI3, OXSM, PSAT1, SUMO2, TPT1, ATP5F1E, LGALS1, PFKL, CHMP1B, FDFT1, RPIA, SHMT2, CUL4A, SULT1C3, GRPEL1, OAF,
PHGDH, RPS16, PYGB, NRIP1, AMY2B, HSPE1, CD177, SULT1B1, TM4SF18, ATP5IF1, SULT1C4, CRYZ, AMY1B, SLC38A1, AMY2A, TRPV2, TNFRSF10B, FSD2, DAZ3, ALAD, INTS11, HSD17B8, HPGDS, TPSD1, KHK,
GGH, MSMB, PMPCB, MAT1A, NACA2, NECTIN3, SUMO1, SEC14L1, FA2H, CNOT8, DAZ2, GBX1, NME2, MT1E, PYGL, SDCBP, ST13, HSPA8, TWNK, PYGM, RFLNA, NUDT4, AGO1, EEF1A2, MPV17L2,
TRIT1, MBOAT2, WDCP, CTDSPL, MTHFD1, PREB, MYC, MDH2, SLC35B3, GPLD1, FUS, ACKR4, TSFM, AGO4, MUL1, EBF1, FLNA, FECH, COQ8A, HEBP1, CHD7, GLYCTK, CHD3, GTF3A, DNAJC24,
H2BC21, RPL12, IDI1, HOOK2, DNM1L, PXDNL, PXDN, SAR1A, DICER1, GATA1, DNAJB1, GAPDH, MVD, ENO1, RAD51, TM9SF4, EEF1A1, OPN1LW, TCF7L1, CLEC5A, GABARAPL2, SDSL, SCLY, DDA1, HMGA1,
RPS11, IDI2, GABARAPL1, MOCOS, MRPL1, FDPS, KLF6, MTRF1, PGP, CD1E, PARK7, N4BP1, HSPBP1, MRPL11, UGDH, DNAJC12, RPL32, GSR, FICD, RPS9, CD1B, MYBPH, LOC112694756, MCHR2, DDX28,
EBF3, TRANK1, PDF, LOXHD1, SLC35A2, CRPPA, BNC1, FLNC, MTG2, AANAT, SMARCA2, RPS20, PPP4R1, SFTPA2, PPP1R14A, SPO11, APMAP, DNAJA1, HLA-DRB5, BOLL, AGL, SDHAF3, MED31, RBKS, PPIG,
PKM, ENO3, RIT2, MXD4, PFDN2, WDR11, DLL3, NME3, VDAC1, RPL4, INPP1, DZIP1, RBM27, WDFY2, STIP1, PRSS23, FDXR, PTPRE, MVK, SULT1A2, NUDT15, CD1C, TIPRL, ARHGAP9, NAT8,
XDH, BUD13, NIFK, PNPT1, MAP2K5, OTP, CACNB3, HNRNPDL, SBDS, NFYB, PSG7, CENPV, WIPF1, TXNDC17

Link: http://amigo.geneontology.org/amigo/term/GO:0009537
